Organism: Arabidopsis thaliana
Source: AGRIS AtRegNet (part 3 of 4)

DAP-seq targets, PMID 27203113, continued:
AT3G42220, AT2G36210, XTH6, MIOX5, AT1G65720, AT5G20670, ATPC2, TRM17, AT5G08440, AT1G09190, AT5G18450, AT1G55790, AT2G38630, AT3G47170, AT1G18486, AT1G58235, AT5G65445, HS1, AT4G39380, AT1G20750, AT3G15115, AT4G12870, AT3G62530, AT1G70750, AT1G52211,
AT5G66710, CRK5, AT2G25420, AT4G10990, AGL20, AT4G35263, AT5G18600, AT5G15520, AT2G45910, SIG2, LOG2, AT1G20460, AT1G65280, AT1G32585, AT2G06562, AT5G53650, AT2G37650, AT4G18180, AT5G19097, AT1G12100, AT2G02590, AT3G30147, RBK2, DCP5-L, AT3G12340,
CKX1, AT4G35380, ACLA-3, MOL1, AT1G13850, DEG9, PRPL35, AT1G72141, AT3G02740, AT1G09130, AT2G36295, AT5G62350, RTFL3, ROPGEF3, AT4G19985, PWD, AT3G57830, AT1G04320, AT5G52450, CYCD1;1, AT5G35207, AT2G32360, AT4G30830, ARG1, AGL87,
AT3G51280, AT1G08440, WOX5, ARF4, LRR XI-23, AT5G40300, PGR3, AT5G46000, AT2G25169, AT3G46345, AT5G59330, AT1G53530, AT2G21360, EDA39, NF-YA8, CUC2, ABCB25, SUMO1, AT4G37235, GONST1, AT5G52820, AT1G68680, ATG18G, POLD3, Hrd1B,
AT2G10605, HAC5, AT4G30150, AT3G03100, AT3G26445, MSRB7, AT3G46206, NTMC2T6.2, AT1G10140, AT1G51430, ABCI21, AT1G68160, VCS, MAP70-1, AT5G57670, AT4G30470, AT5G51080, AT2G17530, NAC024, RHS8, AT5G49334, AT2G32170, BLH8, AT3G21660, AT1G28620,
AT3G14860, AT1G40076, AT5G09225, AT4G04880, AT5G48500, ACS9, AT3G29755, AT5G11980, IRX9-L, AT3G44090, AT3G25725, AT1G54790, AT1G79100, PNC1, AT1G70518, AT3G29734, AT4G37480, SPHK1, AT4G36170, AT4G32265, AT3G13310, AT3G31960, AT1G06640, AT1G42924, AT2G15270,
CYCB3;1, AT5G18633, NET1B, AT5G35930, AT1G49580, AT1G48390, AT5G54170, AT1G03440, AT1G30350, AT5G17440, ERS2, AT2G39440, NIT4, WSD1, ATP-PRT2, AT5G63410, AT1G14160, URH2, AT4G11790, CLC-C, CRCK2, AT4G22580, AT4G14000, FIB, AT5G25970,
AT4G37850, PS2, SYN3, TRM4, AT3G43310, CP1, ALG3, TRM33, AT5G45230, LARP6b, AT5G60310, AT2G27160, AT5G44600, AT4G39420, EXPB2, SGT1A, AT2G25500, AT1G43715, AT3G43715, AT4G30840, ENO1, AT5G38010, AT4G02820, CYP71A23, AT1G77640,
AT5G07860, SUVH4, LOX5, SHY2, AT5G54720, AT4G32390, AT1G66210, AT1G19130, CLPR1, SWEETIE, AT3G06437, AT3G60510, AT3G30721, AT3G09440, AT5G20610, AT1G79240, AT1G67328, AT4G29560, ACC1, AT3G51180, AO4, AT2G04515, AT3G19990, AT2G24735, GATL4,
5-FCL, AT2G19870, AT3G23090, AT4G10390, AT2G29320, AT5G64870, CYP86A4, AT1G51520, FMN/FHY, AT5G39095, MYB305, AT5G45275, AT5G63150, TBL43, AT1G49570, ACR7, AT1G17790, AT4G16710, MEE38, AT3G62930, AGD1, AT1G54440, UBP11, CSLA07, AT2G35030,
AT5G25585, AT3G27870, AT4G07390, AT2G37520, PRAF1, LAS, HIT3, MOP10, GAPC1, AT4G21640, EGY2, AT3G58960, AT5G35450, AT5G01170, AT3G05830, EMB3006, AT2G32020, WAKL7, MLO1, AT2G24320, AT3G49280, AT1G73920, AT4G22265, AHL18, RPL9,
RHA1, CYP71B4, AT5G39730, IDH1, PHT4;3, BON3, AT2G44000, ACI1, RPS5B, LAP3, CML11, MIR166a, MEE15, AT2G39300, AT5G53010, VPS41, AT3G29650, AT4G35430, HAI2, PBD2, AT1G35330, AT1G58643, RECQI1, AT2G25280, AT3G27340,
AT5G24390, AT5G59650, AT5G41908, AT4G22020, FMO GS-OX1, IMPA-8, LIF2, AT2G28140, AT5G30545, FLA1, Tic32-IVa, AT4G19645, AT1G29000, AT2G24470, emb1345, GBSS1, AT5G56040, GLTP2, AT1G16705, OS9, AT1G58170, AT3G23540, AT1G70600, AT2G34030, COI1,
AT4G28811, AT5G18190, IKU1, AT5G01130, AT4G37510, AT2G19230, AT1G67600, AT4G36150, MNS1, AT1G49640, AT1G68650, AT1G26762, AOAT2, AT4G11670, NOV, PHT1;5, LATE, AT4G19080, AT2G10735, AT5G10080, FHIT, SPPL1, AT2G01870, ISPF, AT1G67150,
AT1G24148, AT1G72550, AT5G15660, AT3G49796, MIR395c, CNX7, AT5G12950, GAE1, AT1G52710, AT3G17280, AT2G28105, AT5G43910, AT3G13277, AT3G54760, AT4G37440, AT5G46770, LHCB3, SAR1B, AT1G56040, AT1G09910, AT2G38580, TGA9, AT1G20570, AT2G16450, AT3G32896,
LTA2, MIR407, AT1G48530, VAP27-1, AT4G37570, AT5G38730, AT5G28469, ACO1, AT2G15280, AT1G79470, AT5G15240, NTH2, WRKY34, PUM24, HA8, AT5G07020, AT3G47490, AT1G71280, PNG1, AT3G44590, RNR1, ALDH3F1, AT5G37890, AT2G25975, AT1G56670,
AT4G00238, AT4G34810, AT1G50470, AT2G04540, UMAMIT38, AT5G21378, AT3G20280, SRR1, AT1G70150, AT1G60010, AT1G62130, AT1G10690, GPT, VPS35B, DRM3, AT5G05120, AT1G03100, AT1G61330, AT5G56100, AT1G05430, TOPP7, ATK1, AT1G76640, AT1G57780, AT5G46080,
AT4G38340, AT5G47490, AT1G77600, AT4G15563, AT1G37012, ENODL13, AT5G10580, CMT2, AT3G42722, CYP51G2, AT1G53440, AT2G30710, AT1G30282, AT1G73470, AT3G26130, MSRB2, HEME1, NRPD2B, PEX1, AT2G13175, AT4G16442, LDL3, AT2G34270, AT2G34810, AT1G26100,
HAM2, AT3G28540, AT1G16750, CAC2, AT1G57790, AT5G45775, PS1, BSK8, AT4G33770, CYP702A1, HSD6, AT3G53190, STN7, MGT2, AT4G08695, AT5G55056, TUB2, WDR5a, AT3G48980, SWEET16, RAD9, AT2G07460, ATG8C, LBD14, CHLI1,
AT1G52310, PIP5K5, MSR2, AT5G49900, AT3G28660, RGXT3, AT3G21810, AT4G27590, HCF136, RTFL1, CDF1, AT4G21950, AT1G31780, AT1G62290, AT2G28625, BHLH32, FLC, AT2G22880, ZPR2, AT1G52155, AT3G33160, AT1G63570, AT1G70200, PUB8, AT1G52070,
AT5G49525, AT2G47660, AT5G57650, CYP77A4, AT3G29060, AT1G32460, GSTF5, UBC10, AT2G24250, EDA1, TLP6, MET1, ANK, AT3G16940, IPP2, AT2G31710, AT2G02770, RAC2, AT5G13240, AT2G43450, D-CDES, AT2G42420, EHB1, AT3G23172, AT5G25750,
EMB2766, PCNA1, AT5G37460, CUE1, AT5G07760, AT4G07496, MBP1, AT4G07470, MYB20, MTHFR2, AT4G07940, AT1G64572, ASF1B, GDPD4, FUT6, RLM1, ABCG26, RTFL6, AT5G28885, AT3G48185, AT4G22850, KAO2, MIR826a, AT4G28450, AT1G27210,
AT5G48800, AT1G27150, AT5G51580, OZF2, AT3G10540, PP2A-1, MS1, PIRL9, AT4G10890, AT2G05950, AT5G22545, AT5G33240, RH8, AT1G29630, AT1G53560, AT3G58975, AT2G24690, HVA22C, AT3G43240, PP2AA2, SHB1, APP1, AT3G47050, AT3G28490, MLP168,
AT5G23170, AT1G10730, emb1067, AT5G45030, SVR3, AT1G71810, AT5G17660, SBT1.3, SADHU5-2, AT1G55175, WRKY24, AT3G59650, AT1G20135, AT5G07380, AT3G20015, AT4G18815, AT1G75530, AT5G01075, GDU1, BGAL5, ACA.l, AT3G44180, EXO70F1, AT3G21290, AT1G67120,
AT2G40280, AT5G02890, AT1G48490, AT1G71700, LEJ2, AT2G05220, AT3G50140, AT5G57100, AT3G51950, AT4G09784, FOP1, GLYI4, AT2G41020, ALDH3H1, NIP4;1, CPI1, AT3G57630, AT4G24050, YUC4, CYP71A21, LPPepsilon2, AT4G20820, AMY3, AT1G02060, AT1G54650,
CXIP2, FAD8, AT3G13800, AT3G48450, AT3G59210, AT5G05060, AT4G17610, AT1G67900, AT1G35050, SAY1, AT1G80170, AT2G45380, AT5G38040, HCA2, ERF2, AT3G58430, POP4, AT3G33157, AT5G16130, AT1G14890, XTH29, AT2G05670, AT1G15770, AT3G56810, AT5G23400,
AT1G66800, RTNLB13, AT2G40070, RGF2, DRIP2, AT3G06545, AT2G31080, MGT9, ERF38, AT4G11800, MED31, AT5G10920, LCR33, AT2G35090, AT5G55530, AT4G20350, EIF4A1, ERF12, AT1G64625, AT2G41840, LOX2, AT5G63065, GAUT2, TRFL8, TRM24,
AT1G79570, PKT4, TTL3, KEG, EXO70A1, MIR413, HEMA3, UGT71C1, AT2G39950, AT1G72250, AT3G45443, DAYSLEEPER, CHIP, AT5G10130, AT1G11655, AT1G37110, ADT4, AT2G38180, AT3G49140, AT1G06515, GRP4, UBQ7, RPS2, AT5G49100, TOR1,
AT5G08391, AT1G15120, AT3G53403, AT1G10790, AT5G08305, scpl20, AT3G57280, AT1G72270, AT4G27250, AT1G73620, AT3G07950, AT1G51538, AT3G42713, UBC35, EMB140, EXO70A3, AT4G20030, AT3G06280, AT2G28120, AAP5, AT1G57850, ERF15, AT2G37020, MYB23, ORP4A,
AT1G22410, MAP1A, AT2G43932, AT3G60860, AT5G43000, MOS11, AT1G10586, AT5G27230, ATG3, AT1G72175, UBP8, GSL11, AT2G38500, AT5G50740, CPK34, ERF1, AT3G09430, IPS1, AT5G33330, AT5G04690, SEOa, EMB2279, AT2G35900, ECHID, UCP2,
DEG10, AT3G52535, AT1G01305, AT1G10865, AT4G33670, AT3G16200, PUB9, AT1G09640, AT3G05410, REF6, AT1G28135, AT2G26610, AT5G65495, AT1G08110, AT2G30850, AT1G63240, AT2G16594, AT5G49280, AT2G43261, AT2G12410, KOR2, SFR6, PGSIP3, AT5G24570, AT3G01322,
AT3G24506, AT3G48770, MIR416, AT5G57580, AT1G15090, sks8, AT1G66070, LOG8, AT5G46630, AGG3, AT2G01970, AT4G40000, AT1G55205, AT2G18320, AT2G06840, AT5G61450, ATSYTF, DCI1, LpxD2, AT1G65560, AT5G02460, AT1G25422, TIC21, Rap2.6L, AT1G33475,
AT3G47000, AT3G62060, CPL1, AT1G67240, NAC020, AT1G16320, AT4G37090, AT3G46170, SDH1-2, PTAC12, AT5G58787, TPR16, PME38, NPSN13, SHH2, AT3G28855, AT2G24960, AT1G45110, AT5G57370, AT2G12890, AT5G28690, AT5G45740, AT4G39690, AT3G12860, PP2A,
SPDS2, AT5G32169, AT1G08760, AT1G42380, AT1G50954, GRF2, TBL33, MUB1, MDO1, LWD2, AT3G50190, NS1, AT3G42886, AT5G55970, APD2, PGL4, AT1G29820, AT4G08953, GRP7, OSH1, AT1G36330, AT4G21360, AT1G07700, AT4G16748, CA2,
AT5G24480, EBF2, AT3G46960, AT5G01290, AT4G13720, AT5G53240, AT1G29010, AT1G35840, CAX3, GLR1.1, GRF5, AT4G11393, AT3G20270, CYP714A2, AT3G43200, NAC082, AT3G06610, BRXL1, AT3G11600, E1 ALPHA, AT1G47395, MPPalpha, P4H13, FLS1, bbx23,
FD1, DiT1, AT5G11730, AT5G07340, VAMP713, RABA5a, NFXL2, MES14, FBL17, APL, WAK4, RFR1, AT4G24710, BET10, AT1G55964, AT3G57780, AT4G14610, AT2G12945, BBX26, AT4G00530, AT2G30430, LYM2, PSAE-1, IQD5, ATRX,
AT1G12015, AT5G65660, DRP3B, AT2G18245, VPS11, AT4G33280, AT1G63420, HSP90.1, CW7, AT3G59320, AT3G23350, SYN2, ESL1, AT4G28340, AT1G72740, XF1, LHT7, CDSP32, SMO1-1, AT5G39370, AT2G23720, AT2G07360, AT1G48820, AT1G77880, AT3G58690,
AT1G35120, PUMP1, NRAMP6, AT5G12236, AT3G49720, AUG3, AT4G08970, PBRP, AT1G64610, AT4G10400, AT5G11930, AT1G36430, BNQ2, AT3G18210, AGAL1, AT2G28220, AT5G08650, AHP3, AT3G54530, MC3, ECR1, SRF8, PIN7, FSD3, AT2G41600,
CIB5, AT2G42180, AT4G38040, AT1G80800, AT1G31310, GATL7, SCRL9, AT3G10240, AT3G02820, AT1G21920, AT5G40920, AT2G11790, AT2G19300, KLCR1, CPISCA, AT1G10340, NADK1, RUS1, AT5G59680, AT1G67660, AT5G45605, WOX4, ABCI16, CRCK3, AT2G11330,
CYSC1, AT4G20200, AT2G37480, scpl46, AT5G15510, AT4G19010, AT1G31550, GRV2, AT1G38185, AT4G13245, EID1, AT2G30740, AT2G15940, TPX1, AT1G29740, AT4G16230, AT1G08870, AT2G17295, ELP1, AT5G54760, AT4G15150, AT1G46192, DOF2, AT1G08845, AT3G11530,
OWL1, AT5G06265, AT4G22214, ORP4B, AT3G43573, AT4G03945, XTR6, AT5G17760, AT5G37478, BZIP9, AT2G34150, AT1G31430, AT2G42955, AT1G48095, AT4G24480, BBD1, LSM8, AT5G23970, AT3G50380, AT3G03060, PAP17, AT3G10912, ZAC, AT3G04830, AT5G35050,
AT5G24740, AT4G27090, AT5G64343, AKR2B, YLS2, WRKY65, AT3G46450, STP4, NPH4, AT1G43005, AT3G42900, LARP1c, CLPB4, AT5G66816, BRG3, AT2G05420, AT2G33680, AT1G69890, AFR, TRM27, ATSAC1, AT2G47890, AT4G03020, GAPB, PAPS3,
AT1G72350, AT1G19835, AT1G80200, XIC, TGA6, AT3G53960, AT1G02350, AT1G72460, AT5G38212, AT1G15290, ZAT7, MAMI, AT2G44800, AT5G43800, HCS2, ELP2, RBR1, SMC3, AT5G52650, XBAT35, EIF3K, LBD31, AT4G31480, AT2G32500, ADL6,
AT3G02280, AT5G45720, AT4G06614, AT1G58037, AT5G33428, AT1G15560, MIR166f, AT4G21970, AT1G31100, EMB2423, AT5G61390, AT5G41900, AT4G12640, SADHU1-2, AT3G50350, AT1G27530, EMB2773, AT1G21660, AT3G14340, AT5G02850, ADT1, EMB2765, AT2G32910, AT4G14370, WRKY58,
AT5G10320, AT5G19370, AT1G80500, AT5G53090, AT5G02760, UVI4-LIKE, AT4G32000, AT1G61850, AT4G22990, AT1G64560, AT5G29031, AT4G36180, AT4G03695, AT3G33169, AT1G12730, MEE8, AT5G35660, AGL89, AT2G04852, TRX-M4, AT3G43175, BGLU42, AT1G07330, AT4G13370, UMAMIT39-psi,
ASG4, MAN1, AT5G48530, SOT7, AT1G59910, AT3G30838, AT1G80400, PHT4;5, APX6, ENGase85A, AT2G34080, RCK, AT4G09620, AT3G62840, FAF1, AT1G44970, MYB2, AT2G28510, AT5G55510, TTG2, ABCI12, AT3G45410, AT2G13273, AT5G06120, AT5G11760,
AT1G27030, IAR4, AT2G44130, BGAL17, CBP20, SERK4, AT5G12970, FBW2, AT2G01810, SPL4, AT3G29150, FLA13, AT1G54110, AT3G19240, PP2-A14, PUP6, AT2G02520, ASPGA1, RPN13, CEL5, FT, AT1G64270, CENP-C, AT5G37010, AT5G20700,
ERF8, BTI3, AT4G19380, sks11, PAP8, AT5G41685, PTAC2, AT3G04170, RACK1B_AT, AT4G12000, AT3G19910, CYP71A12, AT1G06960, AT5G51560, PRA1.B2, SRF3, AT1G10800, PKP-BETA1, BIA1, UMAMIT30, AT5G37240, MIR169b, TRM21, AT5G07571, AT5G46980,
AT4G15075, CPUORF7, AT3G25400, AT2G13542, ABCA10, AT4G14730, AT5G66940, ISA3, AT1G30820, AT4G02485, AT1G65270, AT1G21065, UNE14, AT2G02830, AT5G61310, AT1G75340, NIT3, AGO9, LHCB2.3, AT4G00200, KNATM, AT3G48344, AT2G05590, AT5G13720, MUB6,
AT4G24160, EIF3A, ABCG35, RLK902, AT5G10290, AT5G41614, PIRL5, AT1G03030, LOG6, AT1G19470, AT5G27920, AT2G12170, SEC8, AT1G74910, DPMS2, AT1G77680, OEP16-3, AT5G20440, AT5G62970, MIR172b, AT3G10680, AT2G31800, AT1G15015, AT5G37420, AT4G13120,
AT2G18340, ERD3, SBE2.1, JMJ14, CRK6, RGLG3, AT5G62200, GGH2, XXT4, AT1G12411, HA11, ADF6, CDS2, AGL95, CRR42, RAP74, AT5G59470, AT2G20690, AT3G42711, AT2G19360, TCP17, AT2G46780, AT3G21670, CKX7, AT4G29640,
PERK14, RBOHB, AT4G11410, AT5G14690, ARO2, RECQL2, AT1G16020, AT3G13140, FASS, RBX1, AT2G39870, UPS5, AT5G08390, CIPK3, AT2G03860, NDF5, CMT1, AT4G36440, AT1G43997, SK4, AT5G60820, XTH17, AT1G65295, AT2G15690, AT1G48430,
AT5G27510, PHR1, MBD02, AT1G13470, AT3G32240, AT1G31760, RAB11c, HEN4, HSFA8, RLP29, FBH3, TPS5, AT3G10845, AT1G19390, AT3G58180, MIR167a, RTL3, GS1, CRTISO, MIR319c, DAR4, SNRK2-8, AT5G49680, RST1, AT2G31220,
AT1G76880, ESP3, EMB3108, AT1G67180, AT5G40910, AT2G47960, AT5G15480, AT3G19480, SESA5, AT1G47900, COL2, MGT10, AT3G46540, AT1G50750, DPD1, RecQl3, AT5G48440, bZIP4, ALDH2B4, AT4G03230, AT3G05415, AT5G26690, AT2G15250, MAPKKK19, FAR5,
AT3G46020, AT5G44040, DXR, AT4G06639, AT5G10690, AT1G19230, AT3G61826, AT2G04740, AT3G50540, AT3G63460, AT3G28670, GSTF11, SETH3, AT1G35980, GSTU11, AT4G11210, HEN2, NRPB4, AT5G56220, CPK17, AT2G47500, SDH1-1, AT5G22280, AT1G49350, VSP2,
AT1G77570, CRR41, AT1G22170, ATMAP4K ALPHA1, TRM9, CIPK1, AT1G02210, BZIP49, BLH5, AT3G58880, AT5G14940, AT5G53140, ABCG34, AT5G28600, AT2G19146, AT5G37351, emb2739, PDCB1, EMB3143, AT3G50010, AT1G09870, AT3G31314, MCT2, AT4G17505, AT1G04140,
AT5G20950, AT5G18460, AT4G35850, XTH30, SEX1, AT2G13350, ORC2, AT5G20080, AT1G04850, UMAMIT46, AT5G61560, AT1G21670, AT2G04800, AT5G32591, AT4G06542, AT3G53440, AT2G04690, AT1G22910, YUC5, AT2G28540, AT1G32520, LPA1, SSE1, PGSIP2, AT1G25375,
AT5G01445, AT2G12557, AT1G05870, AT2G19893, AT3G18150, APRL5, PRXIIF, AT2G39590, PROPEP5, AT1G74205, AT5G56570, AT4G12990, AT4G23500, AT1G26860, MES7, MYB65, FRO6, AT1G04910, AT3G26235, FRI, AT3G25182, AT5G61412, MIR393a, AT1G64700, RbcX2,
AT3G45190, AT2G38695, TPPF, CYCD3;3, NRPA2, AOR, AT1G77020, CYCT1;4, LPA19, AT5G03460, APTX, AT5G45500, JMT, CRN, AT5G54300, AT4G12340, AT5G38700, NAP1;1, AT1G68250, SNF7.2, AT2G43490, CYCB2;1, AT3G16851, G18F, AT2G17590,
RABA1d, AT3G23160, AT2G42080, AT3G58140, AT1G65200, AT2G40935, AT1G65385, AT5G27430, PAA2, NAC005, AT1G58248, 2-Cys Prx B, CKX2, AT3G18235, ATLP-1, AT4G13575, ABCB26, AT2G41470, AT1G32910, AT5G52430, AT1G79510, FKBP13, AT1G26160, AT5G11400, AT1G21510,
AT1G30720, ACA1, AT1G70100, AT4G06490, EER5, AT2G13180, PIP5K3, scpl41, AT5G52067, NRT2.7, Tic20-V, AT2G22610, AT5G09820, AT5G44562, AT4G29630, WRKY62, AT5G07770, PUM9, AT2G19010, NF-YC12, FRS3, AT3G28650, AT5G21070, AT2G27229, PAO4,
AT1G09050, AT1G56460, UBA1, CRF10, AT5G10190, AT5G21090, AT3G49040, AT3G53890, AT3G17520, AT4G22760, AT2G14900, AT1G80810, KNAT2, AT3G22072, AT4G15160, AT5G27990, AT5G41109, OTP81, RTV1, HIS1-3, AT3G25260, PERK8, AT5G18790, SRO1, AT4G35160,
ABCB14, AT5G60022, PAP16, PEX19-1, AT1G04700, WAVE5, AT2G26200, ABCD1, AT2G42860, AT1G60060, HCEF1, AT1G60910, AT1G03457, GLR3.6, NF-YB7, AT3G17890, MSH2, AT3G05080, HDA3, AT2G02890, AT1G30680, IRT3, AT2G01220, SARK, NAC102,
AT2G27240, AT5G11500, MAP65-1, AT2G10790, AT3G10260, AT5G06165, BOR4, AT4G18930, AT5G18850, ATL2, AT5G27800, BIM3, AT3G59350, AT5G56452, AT4G07795, AT2G38840, AT1G04150, CH1, AT5G22780, AT3G24460, AT3G46500, CDC27a, PYM, TAF2, AT1G32190,
AT1G35181, AT3G60070, CNBT1, AT5G37950, AT5G47530, AT3G12981, AT2G02060, AT1G17495, CYP702A8, AT4G03120, AT1G67760, AT1G57613, SR45, CSLA02, AT2G19250, AT1G36060, AT1G60150, AT5G48205, UGT71C3, PTAC6, AT5G10800, AT3G30405, AGL92, ANAC087, UMAMIT8,
GolS4, MBD6, CLPP4, OVA6, AT1G76190, VSR1, IBH1, HAF01, AT1G26180, MAP70-5, AT5G60150, AT1G67700, AT5G37860, HB30, AT4G26542, RLP11, AT3G18860, AT4G10420, AT2G33360, AT4G17580, AT4G24265, PLP6, AT2G27850, AARE, AT5G19480,
GlcNAc1pUT2, AT3G56480, MIR399a, AT4G10190, SK12, UNE7, AT3G43820, AT3G43575, AT5G61300, TCP2, AT4G06702, UBC4, STT3A, AT2G04500, AT1G49550, AT1G16630, SSP4, CVL1, AT4G33420, PUM4, AT3G15970, AT1G65850, AT1G32040, AT3G58630, ABCF4,
AT2G36720, AT4G01000, AT2G34040, AT4G11730, AT1G49405, AT3G55170, PLT1, AT2G22030, AT3G61755, AT5G42567, RR16, AT1G70870, SUT2, AT2G20330, AT1G22850, AT2G19650, EMB2785, AT2G44820, GLR2.3, AT3G09550, AT2G45023, AT1G56140, AT2G18580, AT2G33490, AT3G18760,
ARR9, TED3, WRKY66, AT1G73970, RPB5C, AT3G54630, AT1G69460, RIP3, AT3G07030, ISA1, AT2G38970, AT4G24790, EIF3E, AT5G35960, QQT1, AT1G28250, EXL7, AT1G76120, ABA1, AT4G16550, CSN5A, AGP17, CRF7, EPR1, AT1G55045,
RBL12, LTPG1, AT1G11940, MYB3R-3, AT4G30990, AT5G60980, AT2G35120, AT1G73380, AT4G34150, AT1G77480, AT3G24190, AT3G45050, AT2G36670, AT5G19900, EXO70C2, SUT4, AT2G14090, AT1G71760, AT3G28600, TBL6, AT3G22133, AT3G52905, SAP10, AT2G30990, DEG7,
AT5G04310, EIF4E, WNK3, AT5G13380, PUP3, AT4G39795, LSH4, AT1G23200, AT3G49050, PAP19, IAA2, AT3G29660, AT2G13850, AT1G52270, AT2G33720, AT1G62333, PKS2, HDA6, AT3G56820, LBD24, AGL16, EIF4A-2, AT5G62110, SERK2, AT4G39672,
AT3G52490, AT1G49032, WES1, AT1G74120, AT1G26350, AT2G10760, CEG, PAC1, AT4G07738, UTR5, AT3G43840, AT3G13120, AT5G35805, AT2G44420, AT2G36570, CSLC5, AT5G25451, IQD14, AT2G19540, EDA12, BKI1, AT5G05960, AT4G05630, AT5G06380, AT3G44330,
NAC012, MEE5, AT2G36480, SPA1, AT2G40960, AT2G30933, AT3G18500, CalS7, AT1G68935, AT3G30818, FAF2, AT1G18270, AT5G46710, AT5G26060, BOB1, AT5G20225, MSL3, AT1G22080, AT2G18740, AT3G43123, AUX1, CSLC04, GAUT9, AT5G27395, AT2G38420,
AGL97, AT1G08910, AT4G00390, AT2G37800, AGP16, AT4G12650, NAC061, TNO1, AT1G07300, NCED5, AT2G32240, AT5G61590, AT3G42150, AT3G44935, AT5G16810, AT5G38895, GRF7, AT5G10210, GYRA, AT5G26680, AT1G65080, AT2G19270, AT5G28060, AT5G33300, HA5,
RAB6A, AT1G69210, AT4G31490, AT4G33910, BBX27, PDCB3, eIF6B, AT4G28706, AT3G14100, AT1G22250, AT3G60270, AT4G03420, MYB73, CYSD1, AT1G64510, CPK22, AT3G53250, PIL1, AT3G59340, AT1G58420, CHX19, CYP79A3P, XIE, AT5G49850, FAB1B,
AT3G23145, bZIP58, AT2G34510, AT4G19610, AT1G11370, AT5G44250, CXE16, AT1G03670, AT3G56210, AT1G17500, MPK7, AT5G18510, AT4G06696, AT4G37445, AT1G24050, SMO2-2, AT2G41082, AT4G18220, PUM5, AT5G38440, AT1G58040, GH9B13, ATML1, AT5G67150, AT3G18362,
LOG1, AT3G11890, AT3G45850, BRL1, AT3G46690, TET7, AT2G42700, SBT4.12, AT4G32440, LACS9, AT5G08560, AT4G30900, AT5G22490, XIJ, PTL, AT1G42705, AT2G05910, SIP4, SNL6, AT1G68140, AT1G04200, HCC1, SHW1, AT3G63450, AT1G20925,
AT1G33760, AT1G15940, NCED4, AT1G74070, AT1G01448, AT1G70620, AT3G05165, AT2G39490, AT5G62210, AT5G64395, AT4G17150, PLPB, AT5G23430, SPPL2, AT3G17340, AT1G50603, AT1G53210, AT1G05960, AT4G29420, AT1G33811, MRH6, AT1G71695, SNRK2.3, WRKY53, AT1G63100,
AT4G20980, AT1G80780, NAP5, AT2G30620, AT5G55830, AT1G61370, AT1G24068, NAC105, AT1G69680, AT2G38920, AT5G63070, AT2G04865, AT3G45270, EXT13, TPS14, AT4G18070, AT1G67300, NUDT22, AMK2, AT5G10020, TCX2, AT3G16660, AT1G44830, AT1G77290, AT3G08840,
AT5G25940, CB5-A, TIM10, AT1G55820, AT3G55470, AT5G17010, AT3G11591, AT1G15170, AT3G54680, AT4G00420, TAS3b, ATCSLA15, CRK19, GUS2, AT5G19970, AT3G56320, AT3G12850, AT4G05380, AT1G67410, TO2, AT5G52390, AT3G28760, MOS14, AT2G05830, AT2G34655,
AT5G02420, EMB2001, AT2G22080, MYB53, SIGA, AT2G27315, AT1G55200, SWC2, PCR2, AT2G38070, FUT2, CAND1, FEI1, AT3G52742, AHL1, AT1G48870, AT5G52545, AT1G03010, ROP1, AT2G18890, AT3G12370, AT5G57460, VHA-A3, AT3G28460, LGT5,
AT4G13710, AT5G26830, AT3G26480, AT5G45530, AVA-P4, ALY3, AT2G15860, SERK5, SPP, AT1G15280, DGS1, AT1G31730, AZG1, AT2G42770, AT4G00780, AT2G30115, AT1G71070, PAT2, KUP5, ATS3, AT5G65925, ROF1, AT1G78750, ESP, HSBP,
AT4G04440, AT3G60650, TET9, AT3G33071, TIL2, AT4G16695, AT2G25130, MYB101, AT4G32800, EGL3, AT1G06370, CRF2, HMG, AT2G14880, AGD6, AT1G29640, AT5G53030, RIP2, AT3G43546, AT3G60520, KCS16, S1P, AT1G34510, AT1G77010, AT3G52630,
AT3G17770, NUDT3, ICK6, AT1G70360, AT3G05990, CLPB3, AT4G23740, APG10, BEE3, AT1G68240, AT5G14980, AT4G04410, AT3G43447, AT3G52500, AT2G21990, AT2G38510, AT4G22810, AT2G20790, DWA2, AT2G10540, AT5G57747, SWI3C, NTRB, RIN2, AT1G21530,
AT5G11600, AT2G41790, AT5G25500, BLT, RGF8, AT2G45460, UXS4, AVA-P1, MIR161, AT2G17630, PFD6, MIR157d, LCR71, CDPK6, HPT1, AT5G51140, AT5G43140, AT4G32420, AT4G29650, TTL1, AT5G08450, AT1G78850, RR24, AT4G30820, AT4G10865,
AT2G46375, PDIL1-5, THI2.1, AT1G35625, AT2G26210, AT1G66080, AT1G27290, TIM, AGP18, AT4G36750, AT5G44730, BUG22, AT4G03500, AT4G08145, AT2G41450, AT5G22930, SYP125, AT4G21260, AT5G06830, AT5G32825, WIN2, MED8, B73, AT4G12780, AT1G35370,
AT4G09432, AT4G31930, AT5G14150, AT2G33970, AT1G71828, AT3G48060, NDB1, KDTA, TRP1, AT2G11140, AT4G08730, AT2G25730, AT4G28030, AT3G13030, AT1G77940, TLP9, AT5G59350, AT4G06551, AT4G06528, OLEO3, AT3G30110, AT1G29780, AT5G03830, MYB36, AT3G57880,
AT2G02690, ETP2, AT5G37930, AT4G16720, EICBP.B, AT2G39500, ATPK7, AT3G54460, AT2G35470, BIN4, AT1G55680, AT3G56250, AT1G75261, ABIL4, SLP3, AT5G53840, AT5G55055, AT5G38437, AT2G31580, AT5G44555, AT1G66250, HIPP27, RPT2b, AT5G12150, AT4G31020,
AT5G58100, AT3G19055, AT3G57570, AT1G21790, AT3G22415, ABCC10, BRCC36A, UCC1, AT1G49980, ZEU1, XW6, AT4G09587, OLI2, AT1G23830, AT3G20155, AT5G27310, MSH7, AT5G64950, XIG, PLDALPHA1, AT1G11110, AT5G49870, AT1G67460, AT2G35750, ADA2A

Transcription factor: AT3G60580
